# regulation of pyruvate dehydrogenase activity

Organism: Homo sapiens
Source: Harmonizome dataset GO Biological Process Annotations 2023
Set type: biological process
Association: gene-biological process associations from curated gene annotations
Measurement: association by literature curation

Genes (7):
PDP1 PDP2 PDPR PPM1H PPM1J PPM1M SIRT4

Link: http://amigo.geneontology.org/amigo/term/GO_1904182
